Organism: Drosophila melanogaster
Source: TFLink, small- and large-scale evidence

Targets (95):
Elp5, Nopp140, moody, CG10373-RA, frc, Mtl, RpL28, mus301, CHMP2B, Fer1HCH-RB, CG13018, CG10147, Trmt6, Drat, CG7632, Snapin, CG6565, dp22, CG32955, CG11247, Gmd, gw, px, imd, CG8892,
conv, CG8079, CG32176, Nacalpha, CG34126, CG1607, CG11151, Jwa, RpL19, Spn88Eb, CG1275, out, Tnpo-SR, CG3253, Fer2LCH, MED30, CG13016, Hex-A, CG11309, Pdrg1, hry, Top1, garz, tzn, emc,
CG3552, CG3698, Cp190, Tcs5, RasGAP1, Dp1, CG10413, Smg5, plexA-RB, cmet, HemK2, CG5611, CG11857, CG4338, Bdp1, CG7148, CG8841, amon, eIF1, Setx, InR, PlexA, Bulli, RpS3A, mRpL41,
GlcT, elav, Mau2, CG34126-RB, prage, CG3776, Asator, cana, CG4049, CG3009, sp3, CG2921, CG31789, Rev1, CG3437, Ent2, px-RC, Fer1HCH, Pal1, Polr2H

Transcription factor: chn (charlatan)
